Organism: Homo sapiens
Source: Harmonizome dataset GWASdb SNP-Phenotype Associations
Set type: phenotype
Association: gene-phenotype associations by manual GWAS curation
Measurement: genetic association by data aggregation from genome-wide association and other genetic association studies

Genes (14):
- PINX1 (PIN2 (TERF1) interacting telomerase inhibitor 1)
- SLC17A4 (solute carrier family 17 member 4)
- LDLR (low density lipoprotein receptor)
- CNTN6 (contactin 6)
- GFI1B (growth factor independent 1B transcriptional repressor)
- PRPF6 (pre-mRNA processing factor 6)
- KLF12 (KLF transcription factor 12)
- HDAC4 (histone deacetylase 4)
- SHPK (sedoheptulokinase)
- XRCC1 (X-ray repair cross complementing 1)
- PROS1 (protein S)
- NPR1 (natriuretic peptide receptor 1)
- COL1A2 (collagen type I alpha 2 chain)
- CAVIN3 (caveolae associated protein 3)

Gene set: abnormality of the carotid arteries
Link: http://jjwanglab.org/gwasdb/gwasdb2/gwasdb2/go_trait/HP:0005344
